lateral element assembly
Xenopus tropicalis, Gene Ontology annotations

The cell cycle process in which lateral elements are formed. Axial elements form a proteinaceous core between the two sister chromatids of each chromosome; the two axial elements then connect along their entire lengths by fine fibers known as transverse filaments, forming the lateral elements.

Identifier: GO:0051878
Parent terms: is a cellular component assembly; is a meiotic cell cycle process; part of synaptonemal complex assembly
Aspect: biological process
Evidence codes: IBA biological aspect of ancestor

Genes annotated directly (1):
- sycp1 (synaptonemal complex protein 1): involved in, IBA
